# ZNF808 (zinc finger protein 808)

Organism: Homo sapiens
Source: ChEA3 tissue library, colon
Content: genes co-expressed with the factor in samples of this tissue

Co-expressed genes (300):
ZNF91, BAZ2B, ZNF701, ZNF141, ZNF814, USF3, INO80D, CHD9, ZNF611, ZNF417, NCOR1, CTD-2245F17.3, PLCE1, EXPH5, FRYL, FMN1, ZNF462, HMBOX1, DIAPH2, ZNF737, LRIG2, AKAP9, KMT2C, ANK3, ZNF525,
RABGAP1L, MON2, ZNF28, TNRC6B, SPG11, ZC3H6, PGGT1B, MCTP2, SMG1, ZNF605, ARID1B, VPS13D, SYNE2, ATAD2B, PRELID2, SLC30A4, ACOT11, AKAP13, SCAF11, MAP3K13, PCLO, ZNF44, NOTCH2NLA, PLA2R1, SMG1P4,
VPS13C, MPV17L, CYP20A1, UBN2, GK5, ZNF254, RC3H1, ANKRD12, SMG1P5, SCAPER, ZNF264, BLTP1, DNAH7, ZNF780B, ZNF841, BCLAF3, RP11-252A24.2, ZNF681, NDUFS1, ZNF160, KMT2E, ZNF320, MYO9A, CENPC, RASEF,
RRN3P3, GCC2, ASXL3, CH17-472G23.4, PHC3, DMXL1, FGD4, SACK1B, NPIPB4, EVI5, SYTL2, GPR82, SULT1B1, ZNF813, STON2, MDM4, LCOR, ZNF292, SHPRH, EPC1, ZNF736, ARHGEF38, RALGAPA1, DPY19L2P2, ZNF549,
PEAK1, LRRC37A2, PPIP5K2, DGKH, ASH1L, BIRC6, ZNF845, DNAJC16, SYCP3, DMXL2, ZFC3H1, TTC39B, ZNF765, KAT6B, ZNF675, FBXL20, SLC35A3, NPHP3, NAALADL2, PPARGC1B, ZNF573, ZNF440, RP11-631M6.3, RP11-526A4.1, BRD10,
RREB1, LINC01347, ZNF708, MLYCD, ZNF326, RRN3P1, PPARGC1A, POLK, ZNF790, NRIP1, ARID2, WDR7, PLEKHM3, CCDC171, XRN1, NSUN3, ZNF564, ZNF43, RP11-1023L17.1, BBIP1, MAPKAPK5, ZBTB37, DMAC2L, MRTFB, PUS10,
CNOT2, CTTNBP2NL, RICTOR, POLR1HASP, HYCC2, CDKL1, SBF2, GOLGB1, ZNF891, ZNF460, BPTF, GOLGA8R, SCAND2P, RP11-504P24.3, SPDYE16, ARFGEF1, SMG1P1, FOXP1, FSIP2, MARVELD2, LCORL, ZNF571, ZNF468, SEMA5A, SIRT5,
GTF2IRD2, HELZ, KCNC4, ZNF253, ZNF774, SECISBP2L, INPP5B, BOD1L1, ZFP14, ZNF587, HMGN2P46, ZNF652, ZNF529, NIPBL, CATSPER2, IFNK, ZNF470, SLC60A2, TPM3P9, TET2, KRABD5, LRCH3, ZNF552, PLD1, TLCD2,
NCOA2, ZFP30, SMG1P3, CFLAR, SATB2, CACNA1D, LRRC37A, BRWD1, KDM4C, TIMM23B, PLEKHA5, ZNF788P, DENND1B, RP11-124L9.2, ZNF283, PRR14L, DLEU1, HDAC1P1, KIF27, ZNF407, VPS13B, PPARA, EYS, RP11-9J18.1, RP11-10O17.1,
TRIM13, GTF2IP12, SFT2D2, VPS53, SYNJ2BP, ZNF345, ZNF506, SETD2, ZNF717, GDAP2, MBD5, DTWD2, NHLRC2, INTS6, ZNF33A, RP11-274B21.1, SMAD2, MAGI3, PDE4DIP, POLR2J3, ACSF3, ZNF816, ZNF619, SPINK9, CACNB2,
ARL17B, ESR2, TLN2, PIK3C3, ALPK1, PPP2R3A, ABHD18, GUSBP2, VCPIP1, ANKHD1, TLK1, TAB3, TPH1, ZNF791, ZNF527, CPLANE1, TRPM7, TRHDE, PFN1P2, WNT2B, ATF7IP, ZNF844, N4BP2L2, ZNF766, HECTD4,
INSYN2A, SRGAP1, AAK1, ZNF280D, CCDC66, AP000769.1, LRRTM2, USP53, PHF3, TTC6, DOCK5, FRK, HERC4, ANO5, TRMT9B, SPICE1, MCPH1, ZNF383, SNX13, THAP6, ATP9B, MLANA, CEP162, RP11-176H8.1, PATJ
